# protein ufmylation (GO:0071569)

Organism: Mus musculus
Source: miEAA, GO Annotations indirect mature

microRNAs (2):
mmu-miR-9-5p, mmu-miR-15a-5p
